spermatogenic failure 86
Mus musculus, Alliance of Genome Resources disease annotations

A spermatogenic failure characterized by acrosomal defects of the spermatozoa, resulting in oocyte activation deficiency and fertilization failure, that has material basis in homozygous or compound heterozygous mutation in the ACTL7A gene on chromosome 9q31.3.

Identifier: DOID:0070585
Synonyms: SPGF86
Parent terms: is a autosomal recessive disease; is a spermatogenic failure
Evidence codes: IEA electronic annotation

Associated genes (1):
- Actl7a (actin-like 7a): implicated via orthology, IEA based on ACTL7A (Hsa)
